Organism: Homo sapiens
Source: Harmonizome dataset DisGeNET Gene-Disease Associations
Set type: disease
Association: gene-disease associations curated from genetic association studies
Measurement: genetic association by data aggregation from genome-wide association and other genetic association studies

Genes (7):
- ACD (ACD shelterin complex subunit and telomerase recruitment factor)
- GNAQ (G protein subunit alpha q)
- KRAS (KRas proto-oncogene, GTPase)
- OPN1LW (opsin 1, long wave sensitive)
- PTEN (phosphatase and tensin homolog)
- SLC35A2 (solute carrier family 35 member A2)
- UNC5D (unc-5 netrin receptor D)

Gene set: Anisometropia
Link: https://www.disgenet.org/browser/0/1/0/C0003081
